Organism: Macaca mulatta
Source: Gene Ontology annotations
Aspect: biological process
Evidence codes: IEA electronic annotation

Genes annotated directly (1):
- BEND3 (BEN domain containing 3): involved in, IEA

Further genes annotated to more specific terms (16):
APP IGF1 INS INSR MLXIPL P2RX7 PFKFB1 PFKFB2 PFKFB3 PFKFB4 PID1 PRXL2C PSEN1 SRC TREM2 VCP

GO term: positive regulation of ATP metabolic process
Any process that activates or increases the frequency, rate or extent of ATP metabolic process.
Identifier: GO:1903580
Synonyms: positive regulation of ATP metabolism; up regulation of ATP metabolic process; up regulation of ATP metabolism; up-regulation of ATP metabolic process; up-regulation of ATP metabolism; upregulation of ATP metabolic process
Parent terms: is a positive regulation of purine nucleotide metabolic process; is a regulation of ATP metabolic process
Regulates: positively regulates ATP metabolic process
Child terms with annotated genes: positive regulation of glycolytic process (13); positive regulation of ATP biosynthetic process (3)
